# G1/S transition of mitotic cell cycle

Organism: Candida parapsilosis CDC317
Source: Gene Ontology annotations
Aspect: biological process
Evidence codes: IEA electronic annotation

The mitotic cell cycle transition by which a cell in G1 commits to S phase. The process begins with the build up of G1 cyclin-dependent kinase (G1 CDK), resulting in the activation of transcription of G1 cyclins. The process ends with the positive feedback of the G1 cyclins on the G1 CDK which commits the cell to S phase, in which DNA replication is initiated.

Genes annotated directly (3):
- CDC28 (cyclin-dependent serine/threonine-protein kinase): acts upstream of or within, IEA
- CDC7 (serine/threonine protein kinase): acts upstream of or within, IEA
- SWI6 (transcriptional regulator): acts upstream of or within, IEA

Identifier: GO:0000082
Parent terms: is a mitotic cell cycle phase transition; is a cell cycle G1/S phase transition
